Organism: Mus musculus
Source: Gene Ontology annotations
Aspect: biological process
Evidence codes: IMP mutant phenotype

Genes annotated directly (1):
- Rfx6 (regulatory factor X, 6): involved in, IMP PMID:20148032

GO term: pancreatic D cell differentiation
The process in which relatively unspecialized cells acquire specialized structural and functional features that characterize a pancreatic delta cell. A delta cell is a cell of the pancreas that produces somatostatin.
Identifier: GO:0003311
Synonyms: pancreatic delta cell differentiation
Parent terms: is a intestinal type D enteroendocrine cell differentiation; part of endocrine pancreas development
